# UCACCUG

Organism: Mus musculus
Source: miEAA, miRBase Seed family mature

microRNAs (2):
mmu-miR-412-3p mmu-miR-1983
